Organism: Homo sapiens
Source: miEAA, NPInter mature

microRNAs (67):
- hsa-miR-1-3p
- hsa-miR-100-5p
- hsa-miR-1185-5p
- hsa-miR-1257
- hsa-miR-1258
- hsa-miR-125b-5p
- hsa-miR-1279
- hsa-miR-129-5p
- hsa-miR-1290
- hsa-miR-136-3p
- hsa-miR-142-3p
- hsa-miR-145-3p
- hsa-miR-154-3p
- hsa-miR-15b-5p
- hsa-miR-16-1-3p
- hsa-miR-181c-3p
- hsa-miR-186-3p
- hsa-miR-195-3p
- hsa-miR-199a-5p
- hsa-miR-199b-5p
- hsa-miR-200b-5p
- hsa-miR-200c-3p
- hsa-miR-206
- hsa-miR-21-3p
- hsa-miR-2114-3p
- hsa-miR-2116-3p
- hsa-miR-302c-3p
- hsa-miR-3130-3p
- hsa-miR-3201
- hsa-miR-326
- hsa-miR-330-3p
- hsa-miR-345-5p
- hsa-miR-378a-5p
- hsa-miR-378b
- hsa-miR-378c
- hsa-miR-378d
- hsa-miR-378e
- hsa-miR-378f
- hsa-miR-378h
- hsa-miR-378i
- hsa-miR-380-3p
- hsa-miR-382-5p
- hsa-miR-421
- hsa-miR-422a
- hsa-miR-424-5p
- hsa-miR-4251
- hsa-miR-429
- hsa-miR-4329
- hsa-miR-466
- hsa-miR-485-3p
- hsa-miR-487a-3p
- hsa-miR-493-3p
- hsa-miR-497-3p
- hsa-miR-503-3p
- hsa-miR-5195-3p
- hsa-miR-548x-3p
- hsa-miR-563
- hsa-miR-579-3p
- hsa-miR-590-3p
- hsa-miR-613
- hsa-miR-651-5p
- hsa-miR-659-3p
- hsa-miR-665
- hsa-miR-670-5p
- hsa-miR-6884-5p
- hsa-miR-889-3p
- hsa-miR-9-5p

microRNA set: HMGN1
